Cell type: Plasmablasts, Blood
Species: Homo sapiens
Database: singleCellBase
Subtypes: Plasmablasts/plasma cells (pb/pc)
Papers: Cutting Edge: Ig H Chains Are Sufficient to Determine Most B Cell Clonal Relationships | Mapping systemic lupus erythematosus heterogeneity at the single-cell level
Tissue: Blood

Markers, PMID 31484734 (2):
CD38 MKI67

Markers, PMID 32747814 (6):
MZB1, IFI6, JCHAIN, CD79A, IRF7, ISG15
